Organism: Homo sapiens
Source: Enrichr library Rummagene kinases
Set type: gene sets mined from supplementary tables of open-access papers
Resource: https://rummagene.com/

Genes (154):
RBL1 TANC1 STRIP2 INF2 USF1 ANKS1A DALRD3 TPCN1 FXR1 NCAPG2 MAN2C1 IFRD2 ARL6IP4 GTPBP2 PRPF8 ENTPD4 DGKD KAT2A DUS1L IRAK1 ILK ZNF692 RNF213 MTA1 ZMIZ2
PITPNM1 FAHD2B ACADVL ZNF598 CRY1 CDIPT PXDN GSS ATP2A2 GMIP SHKBP1 NRBP2 STK11 RBM10 RABL6 GGA1 DOCK5 BRD9 RMC1 ITPR3 DDX31 MIB2 UNC13D SLC12A4 STAT5B
POLE JAG1 TMEM63B IDH3B GNG5B STAT6 DOCK6 ADAM15 TRIM37 HSF1 IQGAP3 LAMA5 MYG1 MYO1C BAX PLXNB2 CUL9 ANKRD13B POMT2 BOD1 POU2F2 DDX55 SYVN1 TNFRSF10B ERCC2
BOD1L2 LTK AUP1 SNAPC4 ABTB1 CPSF1 MED12 AMPD2 CLK2 KANK2 SPAG5 ULK1 MAMDC4 NPRL2 COMMD4 STK26 EP400 TNFRSF10D AP2A2 COL7A1 CEP131 MOV10 HGS VPS72 ZDHHC8
NBEAL2 XAB2 ACTR1B TNFRSF10C SBNO2 PIF1 DMAP1 CALCOCO1 DPM2 RNF215 ATG2A KIFC2 MXRA8 IDH3G ANKRD13D CAD AFMID LAMB2 METTL23 ACAP3 SGSM2 HNRNPM PIEZO1 GNG5 SLC4A2
MAN1B1 EML6 METTL17 RHOT2 RECQL4 VPS28 NT5C MCM3AP TUBGCP6 KDM5C PCED1A ANXA3 NSMF GRIPAP1 SPPL2B POLR3GL PLXNA3 CMTR1 HINT2 FAHD2A ASAP2 DCTN5 TNFRSF10A HSF4 TCIRG1
ZWINT WDTC1 WDR19 UBA7

Gene list: PMC6380277-supp 069773.118 Supplemental Table 3.xlsx-NRDE2-affected IR-ensembl Id INSR
Study: PMC6380277
